# rhombomere 4 morphogenesis

Organism: Danio rerio
Source: ZFIN single-gene phenotypes, by affected structure or process
Aspect: biological process

The process in which the anatomical structure of rhombomere 4 is generated and organized. Rhombomeres are transverse segments of the developing rhombencephalon. Rhombomeres are lineage restricted, express different genes from one another, and adopt different developmental fates. Rhombomeres are numbered in an anterior to posterior order.

Genes whose perturbation gives this phenotype (2):
- appb (amyloid beta precursor protein b): (process quality) WT + MO5-appb ZDB-PUB-160321-2
- fbxo5 (F-box protein 5): (disrupted) fbxo5<x1/x1> ZDB-PUB-130514-1

Identifier: GO:0021661
Parent terms: is a rhombomere morphogenesis; part of rhombomere 4 development
